Organism: Caenorhabditis elegans
Source: WormBase phenotype annotations

Genes whose perturbation gives this phenotype (111):
- nlp-2 (Neuropeptide-Like Protein): (allele) WBPaper00043908
- flp-21 (GLGPRPLRF-amide): (allele) WBPaper00043908
- ser-5 (G-protein coupled receptors family 1 profile domain-containing protein): (allele) WBPaper00043908
- flp-28 (FMRF-Like Peptide): (allele) WBPaper00043908
- gpa-14 (Guanine nucleotide-binding protein alpha-14 subunit): (allele) WBPaper00043908
- nlp-12 (Neuropeptide-Like Protein): (allele) WBPaper00043908
- ins-15 (INSulin related): (allele) WBPaper00043908
- ocr-3 (Ion transport domain-containing protein): (allele) WBPaper00043908
- sup-9 (Two pore potassium channel protein sup-9): (allele) WBPaper00043908
- ser-7 (G-protein coupled receptors family 1 profile domain-containing protein): (allele) WBPaper00043908
- trp-1 (Transient receptor ion channel domain-containing protein;Transient-receptor-potential-like protein): (allele) WBPaper00043908
- lev-8 (AcetylCholine Receptor): (allele) WBPaper00043908
- unc-127: (allele) WBPaper00043908
- flp-11 (SPLDEEDFAPESPLQ-amide): (allele) WBPaper00043908
- C15C8.8 (uncharacterized protein): (allele) WBPaper00043908
- flp-6 (QQDSEVEREMM): (allele) WBPaper00043908
- nlp-20 (Neuropeptide-Like Protein): (allele) WBPaper00043908
- del-4 (Amiloride-sensitive sodium channel): (allele) WBPaper00043908
- egas-3 (EGF-like domain-containing protein): (allele) WBPaper00043908
- dnc-1 (Dynactin subunit 1;Dynein associated protein domain-containing protein): (allele) WBPaper00043908
- lon-2 (LONg): (allele) WBPaper00043908
- C38D9.2 (RING-type domain-containing protein): (allele) WBPaper00043908
- flp-19 (WANQVRF-amide): (allele) WBPaper00043908
- eat-16 (RGS domain-containing protein;Regulator of G-protein signaling 7): (allele) WBPaper00043908
- lig-4 (DNA ligase IV): (allele) WBPaper00043908
- acr-10 (AcetylCholine Receptor): (allele) WBPaper00043908
- daf-7 (Dauer larva development regulatory growth factor daf-7): (allele) WBPaper00043908
- egl-30 (Guanine nucleotide-binding protein subunit alpha): (allele) WBPaper00043908
- egl-9 (Hypoxia-inducible factor prolyl hydroxylase): (allele) WBPaper00043908
- C15C8.6 (Serpentine Receptor, class Z): (allele) WBPaper00043908
- acr-2 (Acetylcholine receptor subunit beta-type acr-2): (allele) WBPaper00043908
- lov-1 (Location of vulva defective 1): (allele) WBPaper00043908
- ocrl-1 (Rho-GAP domain-containing protein): (allele) WBPaper00043908
- gpa-3 (Guanine nucleotide-binding protein alpha-3 subunit): (allele) WBPaper00043908
- npr-4 (G-protein coupled receptors family 1 profile domain-containing protein): (allele) WBPaper00043908
- ser-6 (G-protein coupled receptors family 1 profile domain-containing protein): (allele) WBPaper00043908
- npr-3 (Neuropeptide receptor 3): (allele) WBPaper00043908
- acr-11 (AcetylCholine Receptor): (allele) WBPaper00043908
- gpa-16 (Guanine nucleotide-binding protein alpha-16 subunit): (allele) WBPaper00043908
- basl-1 (Aromatic-L-amino-acid decarboxylase): (allele) WBPaper00043908
- W07E11.1 (glutamate synthase (NADH)): (allele) WBPaper00043908
- flp-17 (FMRF-Like Peptide): (allele) WBPaper00043908
- tom-1 (Lethal giant larvae homologue 2 domain-containing protein;V-SNARE coiled-coil homology domain-containing protein): (allele) WBPaper00043908
- egl-28: (allele) WBPaper00043908
- nlp-18 (Neuropeptide-Like Protein): (allele) WBPaper00043908
- octr-1 (G-protein coupled receptors family 1 profile domain-containing protein): (allele) WBPaper00043908
- dat-1 (Sodium-dependent dopamine transporter): (allele) WBPaper00043908
- gpa-15 (Guanine nucleotide-binding protein alpha-15 subunit): (allele) WBPaper00043908
- gpa-7 (Guanine nucleotide-binding protein alpha-7 subunit): (allele) WBPaper00043908
- gpa-11 (Guanine nucleotide-binding protein alpha-11 subunit): (allele) WBPaper00043908
- egas-2 (EGF-like domain-containing protein): (allele) WBPaper00043908
- ser-4 (G-protein coupled receptors family 1 profile domain-containing protein): (allele) WBPaper00043908
- acr-21 (AcetylCholine Receptor): (allele) WBPaper00043908
- flp-10 (FMRF-Like Peptide): (allele) WBPaper00043908
- tph-1 (Biopterin-dependent aromatic amino acid hydroxylase family profile domain-containing protein): (allele) WBPaper00043908
- unc-118: (allele) WBPaper00043908
- nlp-17 (Neuropeptide-Like Protein): (allele) WBPaper00043908
- 21ur-14233 (ncRNA): (allele) WBPaper00043908
- dop-3 (Dopamine receptor 3): (allele) WBPaper00043908
- acr-19 (AcetylCholine Receptor): (allele) WBPaper00043908
- acr-9 (AcetylCholine Receptor): (allele) WBPaper00043908
- bas-1 (Aromatic-L-amino-acid decarboxylase): (allele) WBPaper00043908
- snf-4 (pseudo): (allele) WBPaper00043908
- nlp-8 (SFDRMGGTEFGLM): (allele) WBPaper00043908
- K11G12.9 (ncRNA): (allele) WBPaper00043908
- lev-1 (Acetylcholine receptor subunit beta-type lev-1): (allele) WBPaper00043908
- daf-5 (Ski protein homolog): (allele) WBPaper00043908
- del-1 (Amiloride-sensitive sodium channel subunit alpha;Degenerin del-1): (allele) WBPaper00043908
- unc-105 (Degenerin-like protein unc-105): (allele) WBPaper00043908
- unc-77 (Sodium leak channel NALCN): (allele) WBPaper00043908
- gpa-5 (Guanine nucleotide-binding protein alpha-5 subunit): (allele) WBPaper00043908
- sem-4 (Spalt-like protein sem-4): (allele) WBPaper00043908
- del-9 (DEgenerin Like): (allele) WBPaper00043908
- delm-2 (DEgenerin Linked to Mechanosensation): (allele) WBPaper00043908
- acr-6 (AcetylCholine Receptor): (allele) WBPaper00043908
- ZK1290.18 (ncRNA): (allele) WBPaper00043908
- T19A6.1 (PQ-loop repeat-containing protein 1): (allele) WBPaper00043908
- npr-11 (Putative neuropeptide Y receptor 11): (allele) WBPaper00043908
- C02D4.9 (ncRNA): (allele) WBPaper00043908
- T01B6.1 (uncharacterized protein): (allele) WBPaper00043908
- egl-40: (allele) WBPaper00043908
- gpa-8 (Guanine nucleotide-binding protein alpha-8 subunit): (allele) WBPaper00043908
- acr-18 (AcetylCholine Receptor): (allele) WBPaper00043908
- egl-36 (Potassium voltage-gated channel protein egl-36): (allele) WBPaper00043908
- trp-2 (Transient receptor ion channel domain-containing protein): (allele) WBPaper00043908
- pmk-1 (Mitogen-activated protein kinase pmk-1): (allele) WBPaper00043908
- M01A10.7 (ncRNA): (allele) WBPaper00043908
- snf-2 (Transporter): (allele) WBPaper00043908
- snf-7 (Transporter): (allele) WBPaper00043908
- gpa-4 (Guanine nucleotide-binding protein alpha-4 subunit): (allele) WBPaper00043908
- ZK1010.t1 (tRNA-Ser): (allele) WBPaper00043908
- del-7 (Acid-sensing ion channel 1-like): (allele) WBPaper00043908
- npr-1 (Neuropeptide receptor npr-1): (allele) WBPaper00043908
- egl-44 (TEA domain-containing protein;Transcription enhancer factor-like protein egl-44): (allele) WBPaper00043908
- gpa-13 (Guanine nucleotide-binding protein alpha-13 subunit): (allele) WBPaper00043908
- ser-1 (G-protein coupled receptors family 1 profile domain-containing protein): (allele) WBPaper00043908
- acr-15 (Acetylcholine receptor subunit alpha-type acr-15): (allele) WBPaper00043908
- ins-16 (INSulin related): (allele) WBPaper00043908
- syg-1 (Ig-like domain-containing protein;Synaptogenesis protein syg-1): (allele) WBPaper00043908
- flp-18 (SVPGVLRF-amide 3): (allele) WBPaper00043908
- egl-2 (Potassium voltage-gated channel protein eag): (allele) WBPaper00043908
- unc-29 (Acetylcholine receptor subunit beta-type unc-29): (allele) WBPaper00043908
- acd-2 (DEgenerin Like): (allele) WBPaper00043908
- acr-3 (Acetylcholine receptor subunit beta-type acr-3): (allele) WBPaper00043908
- delm-1 (DEgenerin Linked to Mechanosensation): (allele) WBPaper00043908
- ser-2 (G-protein coupled receptors family 1 profile domain-containing protein;Tyramine receptor Ser-2): (allele) WBPaper00043908
- mod-1 (Serotonin-gated chloride channel mod-1): (allele) WBPaper00043908
- egl-20 (Protein Wnt): (allele) WBPaper00043908
- unc-2 (Voltage-dependent calcium channel type A subunit alpha-1): (allele) WBPaper00043908
- nlp-15 (Neuropeptide-Like Protein): (allele) WBPaper00043908
- flp-3 (TPLGTMRF-amide): (allele) WBPaper00043908

Phenotype: pausing decreased
Animals exhibit a decrease in the amount of time spent in a paused state, which is neither moving forward or backward, compared to control animals.
Identifier: WBPhenotype:0002309
Parent terms: is a pausing variant
